RNA-binding protein and cell line: RPS3 K562
Species: Homo sapiens
Database: ENCODE eCLIP, as collected in the RBP Gene Set Collection v1.0
Content: genes whose RNA carries reproducible eCLIP peaks of the protein in the named cell line

Bound RNAs (702):
AARS1, ACAT2, ACLY, ACO2, ACSM3, ACTB, ACTG1, ACTN4, ACTR3, ADH5, AHCYL1, AK2, AKR1A1, ALAS2, ALDOA, ALDOC, ALYREF, ANXA1, ANXA2, ANXA5, ANXA7, AP2M1, APLP2, APRT, ARF1,
ARL10, ARL6IP1, ARL6IP6, ARLN, ASH2L, ASNS, ATF5, ATP1A1, ATP5F1A, ATP5F1B, ATP5F1C, ATP5F1E, ATP5IF1, ATP5MC1, ATP5MC2, ATP5MC3, ATP5MF, ATP5MF-PTCD1, ATP5MJ, ATP5PB, ATP5PD, ATP5PF, ATP5PO, ATP6V1E1, ATP6V1G2-DDX39B,
ATXN2L, B2M, BAG6, BANF1, BCAT2, BET1, BHLHE40, BIRC5, BLMH, BLVRB, BSG, BTF3, BUB1, BUB3, C1QBP, CALM2, CALR, CANX, CAP1, CAPRIN1, CAPZA1, CAPZB, CAT, CCNB2, CCT2,
CCT3, CCT4, CCT5, CCT7, CCT8, CD164, CD46, CD63, CDC20, CDC23, CDC42BPB, CDCA3, CDK1, CDK2, CDK4, CDK6, CFL1, CHCHD2, CKS1B, CLIC1, CLIC2, CLTC, CMBL, CNBP, COMT,
COPA, COPB1, COPB2, COPE, COPG1, COPZ1, CORO1C, COX4I1, COX5A, COX5B, COX6A1, COX6B1, COX6C, COX7A2, COX7B, COX7C, COX8A, COXFA4, CPOX, CRKL, CSNK1A1, CTNNB1, CTNND1, CTSB, CTSC,
CTSL, CUTA, CYBA, CYC1, CYCS, CYP51A1, CYSTM1, DARS1, DAZAP2, DCAF7, DDB1, DDIT3, DDIT4, DDOST, DDX1, DDX39B, DDX5, DHCR7, DHRS2, DIAPH1, DLD, DLK1, DOCK5, DUT, DYNC1H1,
EBP, ECH1, ECI1, EEF1A1, EEF1D, EEF1G, EFTUD2, EID1, EIF1, EIF1B, EIF3D, EIF3E, EIF3I, EIF3K, EIF3M, EIF4A1, EIF4A3, EIF4H, EIF5A, EIF6, ELOB, EMC4, EMP3, ENO1, EPRS1,
ERH, ESD, ETFA, ETFB, EWSR1, EZR, FAM178B, FARSA, FASN, FBL, FDFT1, FDPS, FH, FLNA, FSCN1, FTH1, FUBP1, FUS, FXYD5, G3BP1, G3BP2, GABARAPL2, GADD45A, GADD45GIP1, GANAB,
GAPDH, GAPVD1, GAR1, GARS1, GART, GATA1, GCLM, GDF15, GDI2, GFPT1, GHITM, GLO1, GLUL, GPI, GSPT1, GSTO1, GSTP1, GTSF1, GYPA, H1-10, H1-2, H1-4, H1-5, H2AC11, H2AC12,
H2AC13, H2AC16, H2AC17, H2AC20, H2AC21, H2AC25, H2AC4, H2AC6, H2AC7, H2AC8, H2AX, H2AZ1, H2BC11, H2BC12, H2BC15, H2BC17, H2BC21, H2BC4, H2BC5, H2BC7, H2BC8, H3-3A, H3-3B, H3C10, H3C12,
H3C2, H3C4, H3C7, H4C1, H4C11, H4C2, H4C3, H4C4, H4C5, H4C8, H4C9, HADHA, HADHB, HAT1, HAX1, HBA1, HBA2, HBE1, HBG1, HBG2, HBM, HBZ, HDAC2, HDGF, HIGD2A,
HMBS, HMGB1, HMGCS1, HNRNPA1, HNRNPA2B1, HNRNPAB, HNRNPC, HNRNPF, HNRNPK, HNRNPL, HNRNPM, HOOK2, HPRT1, HSP90AA1, HSP90AB1, HSPA1A, HSPA1B, HSPA5, HSPA8, HSPA9, HSPB1, HSPD1, HSPE1, HYOU1, IDH1,
IER5, IFITM1, ILF2, IMPDH2, INSIG1, JPT1, JUP, KCNT1, KDELR1, KDM1A, KHDRBS1, KIF2C, KPNA2, KPNB1, KRT8, LAMTOR5, LAPTM4A, LARS1, LCP1, LDHA, LDHAP4, LDHAP7, LDHB, LGALS1, LIMS1,
LINC02980, LIPM, LMAN1, LMNA, LMNB1, LSM7, LTAP1, MAD2L1, MAGEC2, MAP1LC3B, MAPK1, MARS1, MCL1, MCM2, MCM4, MCM6, MCM7, MDH1, MDH2, MDK, MGST3, MIDN, MIF, MIR3917, MIS18A,
MPP1, MRFAP1, MRPL2, MRPL28, MRPL40, MRPS18B, MRPS21, MRPS28, MRPS30, MSN, MT1X, MT2A, MTPN, MTREX, MVD, MYC, MYDGF, MYL12A, MYL4, MYL6, MYL6B, NANS, NARS1, NCOA4, NDUFA1,
NDUFA11, NDUFA13, NDUFA2, NDUFA7, NDUFAB1, NDUFB11, NDUFB4, NDUFB5, NDUFB6, NDUFB9, NDUFC2, NDUFC2-KCTD14, NDUFS3, NDUFS4, NDUFS5, NDUFS6, NDUFS8, NDUFV1, NDUFV2, NET1, NGRN, NHSL2, NME1, NME1-NME2, NMU,
NOC2L, NOP58, NUDC, OAT, OAZ1, OST4, OSTC, OXSR1, P4HB, PAFAH1B2, PAICS, PARK7, PCBP1, PCCB, PCLAF, PCMT1, PCNA, PCSK9, PDIA6, PEBP1, PFDN5, PFDN6, PGD, PGK1, PGRMC1,
PHGDH, PICALM, PIGS, PIH1D1, PIM1, PKM, PLD3, PNP, PNPLA4, POLR2G, POLR2L, POLR3K, POMP, PPIA, PPIB, PPIF, PPIH, PPP1CB, PPP2CA, PPP2R1A, PQBP1, PRAME, PRDX1, PRDX2, PRDX3,
PRDX6, PRKCB, PRKCSH, PRKDC, PRPF39, PRPF8, PRRC1, PSAP, PSAT1, PSMA1, PSMA2, PSMA4, PSMA5, PSMB1, PSMB2, PSMB3, PSMB4, PSMB5, PSMB6, PSMB7, PSMC2, PSMC4, PSMD14, PSMD3, PSMD4,
PSMD8, PTBP1, PTCD1, PTGES3, PTTG1, PYCR2, RAB11A, RAB1A, RACK1, RAN, RANBP1, RBBP4, RBM3, RCC2, RHAG, RHOA, RNASE1, RNF181, RNF187, RNF5, ROMO1, RPA3, RPL10, RPL10A, RPL11,
RPL17, RPL17-C18orf32, RPL18, RPL19, RPL23, RPL24, RPL27, RPL29, RPL30, RPL31, RPL34, RPL35A, RPL37A, RPL38, RPL8, RPL9, RPN1, RPS11, RPS13, RPS14, RPS15, RPS15A, RPS16, RPS17, RPS19,
RPS21, RPS23, RPS26, RPS27A, RPS29, RPS3, RPS4X, RPS5, RPS6, RPS8, RPS9, RPTOR, RRM2, RSKR, RSL24D1, RTN3, RTN4, RUSF1, RUVBL2, SACK1A, SAE1, SAP18, SARS1, SAT1, SCD,
SCP2, SDF2L1, SDF4, SDHA, SDHB, SDHC, SDHD, SEC13, SEC61G, SELENOF, SELENOH, SENP3-EIF4A1, SERF2, SERP1, SERPINH1, SF3B1, SF3B2, SF3B3, SF3B5, SHMT2, SKP1, SLC16A1, SLC1A5, SLC25A1, SLC25A3,
SLC25A5, SLC29A4, SLC2A1, SLC3A2, SLIRP, SMAD4, SMAP2, SND1, SNHG16, SNHG32, SNORD11, SNORD127, SNORD1B, SNORD3B-1, SNORD46, SNRNP200, SNRNP70, SNRPA, SNRPB, SNRPC, SNRPD2, SNRPD3, SNRPF, SNRPG, SOD1,
SOX5, SPATC1L, SQSTM1, SRGN, SRP14, SRSF2, SSR1, SSR3, SSR4, STIP1, STMN1, STT3A, SYNCRIP, TAGLN2, TALDO1, TAPBP, TARDBP, TBL3, TCP1, THRAP3, THYN1, TIMM17A, TIMM17B, TIMP1, TK1,
TKT, TLN1, TMBIM6, TMED10, TMED9, TMEM14C, TMEM258, TMEM50A, TMEM59, TMEM9, TMOD3, TMPO, TMSB10, TMX2, TOMM20, TOMM6, TOMM7, TPI1, TPP1, TRAP1, TRAPPC4, TRIM27, TRIM28, TRMT112, TSPOAP1-AS1,
TUBA1B, TUBA1C, TUBB, TUBB4B, TUFM, TXN, TXNIP, TYMS, UAP1, UBA1, UBA52, UBB, UBC, UBE2K, UBE2L3, UBE2S, UBL5, UCA1, UCP2, UQCRC1, UQCRC2, UQCRH, UROD, USP10, USP39,
VAPA, VARS1, VAT1, VBP1, VCL, VCP, VDAC2, VIM, VPS25, WARS1, WBP2, WDR13, WDR83OS, XRCC5, XRCC6, YARS1, YIF1B, YIPF4, YME1L1, YWHAE, YWHAG, YWHAZ, ZFP64, ZNF207, ZNF536,
ZNHIT1, ZWINT
